Choloepus didactylus: curated Gene Ontology annotations
Source: UniProt-GOA
Evidence codes: ISS sequence or structural similarity

NADH dehydrogenase (ubiquinone) activity (molecular function, GO:0008137)
- MT-ND4L (NADH-ubiquinone oxidoreductase chain 4L): enables, ISS

mitochondrial inner membrane (cellular component, GO:0005743)
- MT-ND4L: located in, ISS
- MT-CYB (Cytochrome b): located in, ISS

respiratory chain complex I (cellular component, GO:0045271)
- MT-ND4L: part of, ISS
